Organism: Homo sapiens
Source: Enrichr library DisGeNET
Set type: genes associated with a disease
Resource: https://www.disgenet.org

Genes (254):
MARCHF10, ABCB1, ABO, ACCS, ACE, ACE2, ACSS2, ACTG1, ADAMTS4, ADCY9, ADIPOQ, ADRB1, ADRB2, AGTR1, AKT1, ALB, ALDH2, ALOX5AP, APOA1, APOB, APOC3, APOE, APOO, ARG1, ARHGDIB,
ARPC1A, ATM, ATP12A, AZU1, BCL2, BDNF, BTD, CAPZB, CARD16, CARD17P, CARD18, CARM1, CASP1, CASP9, CCL2, CCL5, CD14, CD247, CD28, CD40, CD40LG, CD68, CD70, CD80, CETP,
CHDH, CIITA, CKB, CKM, CLU, COL3A1, CP, CRP, CST3, CX3CR1, CXCL12, CXCL16, CXCL5, CXCL8, CYP2B6, CYP2C19, CYP3A4, CYP3A7-CYP3A51P, CYP4F3, EEF1A2, EGFR, ENO1, F12, F2, F3,
F5, FABP3, FABP4, FAM114A1, FAS, FASLG, FASN, FCGR3A, FCGR3B, FHIT, FOXD3, FOXP3, FRMD5, FSTL1, FTO, GABRB1, GAPDH, GDF15, GEM, GJA4, GLCCI1, GPX1, GREM1, GSN, GSTP1,
HGF, HLA-DRB1, HMOX1, HPSE2, HSPA8, HSPD1, HTR2A, ICAM1, IFNA1, IFNA13, IGF1, IL10, IL15, IL17A, IL18, IL1A, IL1B, IL1RN, IL2, IL2RA, IL33, IL6, IL7, IL9, IRAK3,
IRF1, IRF5, IRS1, ISG20, ITGA2B, ITGB3, JAK2, JUP, KCNE5, KIF6, KIR3DL1, KLF2, KLK1, LAP, LDHB, LDLR, LEP, LPA, LRRC32, MAPK14, MBL2, MBL3P, MIF, MIR122, MIR146A,
MIR15A, MIR21, MIR3149, MIR499A, MMP1, MMP2, MMP3, MMP9, MMRN1, MPO, MRAS, MSR1, MT-CO2, MTHFD1L, MTHFR, NFKB1, NLRC4, NLRP3, NOS3, NPPB, NPPC, OLR1, P2RY12, PAPPA, PCSK9,
PDIA3, PF4, PGR-AS1, PLA2G15, PLA2G1B, PLA2G2A, PLA2G6, PLA2G7, PLG, PON1, PPARA, PPARG, PPBP, PPIG, PRG2, PROZ, PSMB1, PTGER2, PTGS2, PTPN22, RAB7B, RETN, RNH1, S100A9, SCARB1,
SELE, SELL, SELP, SELPLG, SERPINC1, SERPINE1, SIRT1, SLC23A2, SLC33A1, SLC39A8, SLC6A4, SOCS1, SOD2, SPP1, STAT3, STAT5A, STAT5B, TERC, TERF2IP, TFPI, TGFB1, TGM2, THBD, TIMP1, TIMP2,
TLR2, TLR4, TMEM231, TNF, TNFRSF11A, TNFRSF11B, TNFRSF4, TNFRSF9, TNFSF4, TNNI1, TNNI3, TNNT2, TOMM5, TP53BP1, TPM4, TRAF1, TUBA1C, TUBB1, UCP2, UGT2B7, VASP, VCAM1, VCL, VEGFA, VIM,
VNN3P, VWF, WDTC1, XRCC1

Set: Acute Coronary Syndrome
